GO term: adiponectin binding
Species: Bos taurus
Database: Gene Ontology annotations
Description: Binding to adiponectin, a protein hormone produced by adipose tissue that modulates a number of metabolic processes, including glucose regulation and fatty acid catabolism.
Identifier: GO:0055100
Parent terms: is a protein binding; is a hormone binding
Aspect: molecular function
Evidence codes: IEA electronic annotation

Genes annotated directly (1):
- ADIPOR2 (adiponectin receptor 2): enables, IEA
